# A2M-AS1

Organism: Homo sapiens
Source: Enrichr library lncHUB lncRNA Co-Expression
Set type: genes whose expression correlates most with the named gene across public RNA-seq samples
Resource: https://amp.pharm.mssm.edu/lnchub/

Genes (100):
- PON1 (paraoxonase 1)
- HPR (haptoglobin-related protein)
- SHBG (sex hormone binding globulin)
- FGL1 (fibrinogen like 1)
- ASGR1 (asialoglycoprotein receptor 1)
- ATOX1 (antioxidant 1 copper chaperone)
- CFHR1 (complement factor H related 1)
- RARRES2 (retinoic acid receptor responder 2)
- FUOM (fucose mutarotase)
- SAT2 (spermidine/spermine N1-acetyltransferase family member 2)
- AMDHD1 (amidohydrolase domain containing 1)
- APOH (apolipoprotein H)
- APOC2 (apolipoprotein C2)
- FGA (fibrinogen alpha chain)
- SARDH (sarcosine dehydrogenase)
- MGMT (O-6-methylguanine-DNA methyltransferase)
- VNN3P (vanin 3, pseudogene)
- SERPIND1 (serpin family D member 1)
- PAQR9 (progestin and adipoQ receptor family member 9)
- ITIH3 (inter-alpha-trypsin inhibitor heavy chain 3)
- ITIH1 (inter-alpha-trypsin inhibitor heavy chain 1)
- SAA4 (serum amyloid A4, constitutive)
- ANGPTL3 (angiopoietin like 3)
- SMLR1 (small leucine rich protein 1)
- LEAP2 (liver enriched antimicrobial peptide 2)
- ANG (angiogenin)
- C8B (complement C8 beta chain)
- CYP27A1 (cytochrome P450 family 27 subfamily A member 1)
- F7 (coagulation factor VII)
- CHST13 (carbohydrate sulfotransferase 13)
- CCL15-CCL14 (CCL15-CCL14 readthrough (NMD candidate))
- C2 (complement C2)
- PZP (PZP alpha-2-macroglobulin like)
- HPX (hemopexin)
- C17orf100 (chromosome 17 open reading frame 100)
- SERPINA4 (serpin family A member 4)
- SERPINA7 (serpin family A member 7)
- ETFB (electron transfer flavoprotein subunit beta)
- PON3 (paraoxonase 3)
- APOC3 (apolipoprotein C3)
- ASGR2 (asialoglycoprotein receptor 2)
- APOA1 (apolipoprotein A1)
- APCS (amyloid P component, serum)
- A2M (alpha-2-macroglobulin)
- ADH1A (alcohol dehydrogenase 1A (class I), alpha polypeptide)
- RIDA (reactive intermediate imine deaminase A)
- SERPINA2 (serpin family A member 2 (gene/pseudogene))
- GAMT (guanidinoacetate N-methyltransferase)
- GLTPD2 (glycolipid transfer protein domain containing 2)
- APOC4-APOC2 (APOC4-APOC2 readthrough (NMD candidate))
- C8G (complement C8 gamma chain)
- AMBP (alpha-1-microglobulin/bikunin precursor)
- FTCD (formimidoyltransferase cyclodeaminase)
- CREB3L3 (cAMP responsive element binding protein 3 like 3)
- HAAO (3-hydroxyanthranilate 3,4-dioxygenase)
- APOA2 (apolipoprotein A2)
- APOC1 (apolipoprotein C1)
- HAO1 (hydroxyacid oxidase 1)
- HGFAC (HGF activator)
- APOM (apolipoprotein M)
- F2 (coagulation factor II, thrombin)
- HSPB9 (heat shock protein family B (small) member 9)
- CFHR2 (complement factor H related 2)
- CA5A (carbonic anhydrase 5A)
- TM4SF5 (transmembrane 4 L six family member 5)
- FGB (fibrinogen beta chain)
- CPB2 (carboxypeptidase B2)
- THPO (thrombopoietin)
- SERPINA10 (serpin family A member 10)
- SERPINF2 (serpin family F member 2)
- SPP2 (secreted phosphoprotein 2)
- PROC (protein C, inactivator of coagulation factors Va and VIIIa)
- TFR2 (transferrin receptor 2)
- ALB (albumin)
- ITIH4 (inter-alpha-trypsin inhibitor heavy chain 4)
- VAMP5 (vesicle associated membrane protein 5)
- C5 (complement C5)
- PLA2G12B (phospholipase A2 group XIIB)
- IGFBP1 (insulin like growth factor binding protein 1)
- PGLYRP2 (peptidoglycan recognition protein 2)
- CPN1 (carboxypeptidase N subunit 1)
- A1BG (alpha-1-B glycoprotein)
- F11 (coagulation factor XI)
- AGXT (alanine--glyoxylate aminotransferase)
- ORM2 (orosomucoid 2)
- GOLT1A (golgi transport 1A)
- SLC22A9 (solute carrier family 22 member 9)
- NR1I3 (nuclear receptor subfamily 1 group I member 3)
- RBP4 (retinol binding protein 4)
- PLGLB1 (plasminogen like B1)
- PLGLB2 (plasminogen like B2)
- KLKB1 (kallikrein B1)
- F12 (coagulation factor XII)
- C4BPB (complement component 4 binding protein beta)
- SERPINA1 (serpin family A member 1)
- VTN (vitronectin)
- MASP2 (MBL associated serine protease 2)
- MST1 (macrophage stimulating 1)
- UPB1 (beta-ureidopropionase 1)
- LRG1 (leucine rich alpha-2-glycoprotein 1)
